# mmu-miR-27a

Organism: Mus musculus
Source: miRecords validated targets

Validated targets (3):
- Odc1 (ornithine decarboxylase, structural 1): PMID 19878148
- Srm (spermidine synthase): PMID 19878148
- Ucp2 (uncoupling protein 2 (mitochondrial, proton carrier)): PMID 21146880
